Organism: Homo sapiens
Source: miEAA, miRPathDB GO Molecular function mature

microRNAs (171):
hsa-miR-29a-3p, hsa-miR-6763-5p, hsa-miR-6885-5p, hsa-miR-28-5p, hsa-miR-133b, hsa-miR-302b-5p, hsa-miR-6870-5p, hsa-miR-6786-3p, hsa-miR-300, hsa-miR-519c-3p, hsa-miR-4749-3p, hsa-miR-200a-3p, hsa-miR-1185-2-3p, hsa-miR-9-3p, hsa-miR-625-5p, hsa-miR-1179, hsa-miR-130a-3p, hsa-miR-33b-5p, hsa-miR-17-5p, hsa-miR-182-5p, hsa-miR-34c-5p, hsa-miR-517b-3p, hsa-miR-206, hsa-miR-23a-3p, hsa-miR-107,
hsa-miR-6825-5p, hsa-miR-374a-5p, hsa-miR-3692-3p, hsa-miR-9-5p, hsa-miR-4447, hsa-miR-149-5p, hsa-miR-33a-5p, hsa-miR-885-5p, hsa-miR-3680-3p, hsa-miR-1181, hsa-miR-574-3p, hsa-miR-7111-5p, hsa-miR-103a-3p, hsa-miR-423-5p, hsa-miR-4472, hsa-miR-671-5p, hsa-miR-519b-3p, hsa-miR-29b-3p, hsa-miR-548at-5p, hsa-miR-101-3p, hsa-miR-320c, hsa-miR-543, hsa-miR-6805-5p, hsa-miR-5681b, hsa-miR-199a-5p,
hsa-miR-195-5p, hsa-miR-19b-3p, hsa-miR-374c-3p, hsa-miR-205-5p, hsa-miR-200b-5p, hsa-miR-27b-3p, hsa-miR-429, hsa-miR-1185-1-3p, hsa-miR-15a-5p, hsa-miR-6810-5p, hsa-miR-4652-5p, hsa-miR-106b-3p, hsa-miR-5011-5p, hsa-miR-519a-3p, hsa-let-7c-5p, hsa-miR-7846-3p, hsa-miR-6512-5p, hsa-miR-6069, hsa-miR-181b-5p, hsa-miR-1207-5p, hsa-miR-130b-3p, hsa-miR-424-5p, hsa-miR-6816-5p, hsa-miR-1252-5p, hsa-miR-125a-5p,
hsa-miR-128-3p, hsa-let-7f-1-3p, hsa-miR-142-5p, hsa-miR-98-3p, hsa-miR-3177-3p, hsa-miR-539-5p, hsa-miR-3184-5p, hsa-miR-198, hsa-miR-34b-5p, hsa-miR-125b-5p, hsa-miR-30c-5p, hsa-miR-223-3p, hsa-miR-29c-3p, hsa-miR-18a-5p, hsa-miR-4708-3p, hsa-miR-22-3p, hsa-miR-193a-5p, hsa-miR-200a-5p, hsa-miR-138-5p, hsa-miR-21-5p, hsa-miR-20a-5p, hsa-miR-4669, hsa-miR-27a-3p, hsa-let-7b-3p, hsa-miR-211-5p,
hsa-miR-10a-3p, hsa-miR-485-3p, hsa-miR-4699-3p, hsa-miR-26a-5p, hsa-miR-1277-5p, hsa-miR-140-5p, hsa-miR-4467, hsa-miR-497-5p, hsa-miR-302d-5p, hsa-miR-2277-5p, hsa-miR-6835-3p, hsa-miR-6777-5p, hsa-miR-31-5p, hsa-miR-6783-5p, hsa-miR-378a-3p, hsa-miR-218-5p, hsa-miR-96-5p, hsa-miR-210-3p, hsa-miR-135a-5p, hsa-miR-548l, hsa-miR-6820-5p, hsa-miR-4723-5p, hsa-miR-3175, hsa-let-7f-2-3p, hsa-miR-3117-3p,
hsa-let-7a-3p, hsa-miR-146a-5p, hsa-miR-571, hsa-miR-15b-5p, hsa-miR-3657, hsa-miR-615-3p, hsa-miR-3683, hsa-miR-144-3p, hsa-miR-4278, hsa-miR-93-5p, hsa-miR-381-3p, hsa-miR-449a, hsa-miR-200c-3p, hsa-miR-4301, hsa-miR-410-3p, hsa-miR-10b-5p, hsa-miR-181a-5p, hsa-miR-491-5p, hsa-miR-106b-5p, hsa-miR-214-3p, hsa-miR-34a-5p, hsa-miR-190a-3p, hsa-miR-155-5p, hsa-miR-204-5p, hsa-miR-3150a-3p,
hsa-miR-185-5p, hsa-miR-19a-3p, hsa-miR-145-5p, hsa-miR-191-5p, hsa-miR-126-3p, hsa-miR-877-5p, hsa-miR-203a-3p, hsa-miR-4763-3p, hsa-miR-326, hsa-miR-324-5p, hsa-miR-548av-3p, hsa-miR-6889-5p, hsa-miR-346, hsa-miR-200b-3p, hsa-miR-92a-2-5p, hsa-miR-92a-1-5p, hsa-miR-106a-5p, hsa-miR-30d-5p, hsa-miR-582-5p, hsa-miR-196b-5p, hsa-miR-139-5p

microRNA set: double-stranded DNA binding
